# spinocerebellar ataxia 6

Organism: Xenopus tropicalis
Source: Alliance of Genome Resources disease annotations
Evidence codes: IEA electronic annotation

An autosomal dominant cerebellar ataxia that is characterized by progressive ataxia, has material basis in mutation in the CACNA1A gene.

Associated genes (1):
- cacna1a (calcium channel, voltage-dependent, P/Q type, alpha 1A subunit): implicated via orthology, IEA based on CACNA1A (Hsa), Cacna1a (Mmu)

Identifier: DOID:0050956
Synonyms: SCA6; spinocerebellar ataxia type 6
Parent terms: is a autosomal dominant cerebellar ataxia
